Gene list: cd27
Species: Homo sapiens
Database: Harmonizome dataset GeneRIF Biological Term Annotations
Description: CD27 molecule. The protein encoded by this gene is a member of the TNF-receptor superfamily. This receptor is required for generation and long-term maintenance of T cell immunity. It binds to ligand CD70, and plays a key role in regulating B-cell activation and immunoglobulin synthesis. This receptor transduces signals that lead to the activation of NF-kappaB and MAPK8/JNK. Adaptor proteins TRAF2 and TRAF5 have been shown to mediate the signaling process of this receptor. CD27-binding protein (SIVA), a proapoptotic protein, can bind to this receptor and is thought to play an important role in the apoptosis induced by this receptor. [provided by RefSeq, Jul 2008] (NCBI Entrez Gene Database, 939)
Set type: biological term
Association: gene-biological term associations from literature-supported statements describing functions of genes
Measurement: association by literature curation

Genes (24):
CCR7, CD19, CD24, CD27, CD28, CD40, CD44, CD70, CXCR3, FCER2, IL2, IL4, IL7, NGFR, PDCD1, PECAM1, PMP22, PTPRC, PTPRJ, SERPINB3, SIVA1, SYK, TNFSF13B, TP53
